lipoteichoic acid binding
Canis lupus familiaris, Gene Ontology annotations

Binding to lipoteichoic acid.

Identifier: GO:0070891
Parent terms: is a carbohydrate derivative binding
Aspect: molecular function
Evidence codes: IEA electronic annotation

Genes annotated directly (3):
- NLRP6 (NLR family pyrin domain containing 6): enables, IEA
- CD6 (CD6 molecule): enables, IEA
- LBP (lipopolysaccharide binding protein): enables, IEA
